microRNA set: ADAM2
Species: Homo sapiens
Database: miEAA, miRTarBase mature

microRNAs (1):
- hsa-miR-335-5p
